Organism: Homo sapiens
Source: DisGeNET, all sources
Class: Neoplastic Process

Score below 0.1, mostly text-mined (22):
- MYC (MYC proto-oncogene, bHLH transcription factor)
- ABL1 (ABL proto-oncogene 1, non-receptor tyrosine kinase)
- CALR (calreticulin)
- CD19 (CD19 molecule)
- CHEK1 (checkpoint kinase 1)
- CYLD (CYLD lysine 63 deubiquitinase)
- GATA1 (GATA binding protein 1)
- IL2 (interleukin 2)
- IL6 (interleukin 6)
- CD180 (CD180 molecule)
- MTTP (microsomal triglyceride transfer protein)
- PIK3CA (phosphatidylinositol-4,5-bisphosphate 3-kinase catalytic subunit alpha)
- PIK3CB (phosphatidylinositol-4,5-bisphosphate 3-kinase catalytic subunit beta)
- PIK3CD (phosphatidylinositol-4,5-bisphosphate 3-kinase catalytic subunit delta)
- PIK3CG (phosphatidylinositol-4,5-bisphosphate 3-kinase catalytic subunit gamma)
- TP53 (tumor protein p53)
- GPR65 (G protein-coupled receptor 65)
- ASH2L (ASH2 like, histone lysine methyltransferase complex subunit)
- IKZF1 (IKAROS family zinc finger 1)
- BRD4 (bromodomain containing 4)
- MSI2 (musashi RNA binding protein 2)
- MIR17 (microRNA 17)

Disease: Liquid Tumor
UMLS: C3890429
